# rhabdomere microvillus

Organism: Drosophila melanogaster
Source: Gene Ontology annotations
Aspect: cellular component
Evidence codes: IDA direct assay

Thin cylindrical membrane-covered projection on the surface of a rhabdomere.

Genes annotated directly (3):
- chp (chaoptin): located in, IDA PMID:17036004
- prom (prominin): located in, IDA PMID:17036004
- Synd (Syndapin): located in, IDA PMID:31371377

Further genes annotated to more specific terms (5):
Sos, trpl, PIP5K59B, boss, trp

Identifier: GO:0035996
Parent terms: is a microvillus; part of rhabdomere
Child terms with annotated genes: rhabdomere microvillus membrane (5)
